growth hormone receptor complex (GO:0070195)
Gallus gallus, miEAA, GO Annotations indirect mature

microRNAs (1):
gga-miR-146b-3p
